Organism: Homo sapiens
Source: miEAA, NPInter mature

microRNAs (41):
- hsa-miR-106a-3p
- hsa-miR-106b-3p
- hsa-miR-1208
- hsa-miR-1228-3p
- hsa-miR-1253
- hsa-miR-128-3p
- hsa-miR-140-3p
- hsa-miR-17-3p
- hsa-miR-1913
- hsa-miR-20a-3p
- hsa-miR-20b-3p
- hsa-miR-2110
- hsa-miR-29b-1-5p
- hsa-miR-30c-1-3p
- hsa-miR-30c-2-3p
- hsa-miR-3163
- hsa-miR-3175
- hsa-miR-324-3p
- hsa-miR-373-3p
- hsa-miR-4274
- hsa-miR-4280
- hsa-miR-4286
- hsa-miR-4302
- hsa-miR-432-3p
- hsa-miR-488-3p
- hsa-miR-515-3p
- hsa-miR-519a-3p
- hsa-miR-519b-3p
- hsa-miR-519c-3p
- hsa-miR-519d-3p
- hsa-miR-519e-3p
- hsa-miR-526b-3p
- hsa-miR-539-5p
- hsa-miR-548k
- hsa-miR-548t-5p
- hsa-miR-589-3p
- hsa-miR-616-3p
- hsa-miR-624-3p
- hsa-miR-646
- hsa-miR-760
- hsa-miR-93-3p

microRNA set: GABBR1
